GO term: response to lipoic acid
Species: Mus musculus
Database: Gene Ontology annotations
Description: Any process that results in a change in state or activity of a cell or an organism (in terms of movement, secretion, enzyme production, gene expression, etc.) as a result of a lipoic acid stimulus.
Identifier: GO:1903442
Parent terms: is a response to fatty acid
Aspect: biological process
Evidence codes: IMP mutant phenotype; ISS sequence or structural similarity

Genes annotated directly (2):
- Gldc (glycine decarboxylase): involved in, ISS
- Bola3 (bolA family member 3): acts upstream of or within, IMP PMID:32313871
